Organism: Caenorhabditis elegans
Source: Alliance of Genome Resources disease annotations
Evidence codes: IEA electronic annotation

Associated genes (13):
- aars-2 (Alanine--tRNA ligase, cytoplasmic): implicated via orthology, IEA based on AARS1 (Hsa)
- clh-2 (Chloride channel protein): implicated via orthology, IEA based on Clcn2 (Mmu)
- clh-3 (Chloride channel protein;Chloride channel protein clh-3): implicated via orthology, IEA based on Clcn2 (Mmu)
- clh-4 (Chloride channel protein): implicated via orthology, IEA based on Clcn2 (Mmu)
- dars-2 (Aminoacyl-transfer RNA synthetases class-II family profile domain-containing protein): implicated via orthology, IEA based on MSD1 (Sce)
- eif-2alpha (Eukaryotic translation initiation factor 2 subunit 1): implicated via orthology, IEA based on SUI2 (Sce)
- eif-2beta (Eukaryotic translation initiation factor 2 subunit 2): implicated via orthology, IEA based on SUI3 (Sce)
- eif-2gamma (protein-synthesizing GTPase): implicated via orthology, IEA based on GCD11 (Sce)
- fbp-1 (Fructose-1,6-bisphosphatase isozyme 2): implicated via orthology, IEA based on FBP2 (Hsa)
- rpac-19 (putative DNA-directed RNA polymerases I and III subunit RPAC2): implicated via orthology, IEA based on RPC19 (Sce)
- sdha-1 (Succinate dehydrogenase): implicated via orthology, IEA based on SDH1 (Sce)
- sdha-2 (Succinate dehydrogenase): implicated via orthology, IEA based on SDH1 (Sce)
- W02F12.2 (Alkaline ceramidase): implicated via orthology, IEA based on YDC1 (Sce)

Further genes annotated to more specific terms (63):
ifa-1 rpac-40 cog-1 acox-1.3 acox-1.4 pmp-4 rars-1 nonu-1 eif-2Bgamma ifb-2 lin-12 F42A6.6 zmp-6 zmp-5 rpoa-1 cpi-2 D1069.3 tbb-4 eif-2Bepsilon lmn-1 sod-2 prx-5 pycr-1 ears-1 pmp-1
F33D4.4 tbb-1 nmgp-1 ben-1 rpc-1 sod-3 ttm-5 ufm-1 acox-1.5 glp-1 eif-2Balpha aars-1 acbp-3 K08B4.7 cri-2 rpc-11 eif-2Bdelta eif-2Bbeta hsp-60 acox-1.2 rnst-2 acox-1.6 K03B8.6 pmp-2 mua-6
ifa-3 acs-14 vps-11 F59F5.3 acox-1.1 ifd-1 maa-1 lam-1 lsm-7 acbp-4 pst-1 cpi-1 rpc-2

Disease: leukodystrophy
A cerebral degeneration characterized by dysfunction of the white matter of the brain.
Identifier: DOID:10579
Parent terms: is a cerebral degeneration
Child terms with annotated genes: adult onset demyelinating leukodystrophy (6); hypomyelinating leukodystrophy (21); leukoencephalopathy with vanishing white matter (5); progressive leukoencephalopathy with ovarian failure (1); adult-onset leukoencephalopathy without lacunae (1); autosomal dominant adult-onset leukodystrophy without amyloid angiopathy (3); leukodystrophy and cerebellar atrophy (1); spastic ataxia 8 (1); adult-onset leukoencephalopathy with axonal spheroids and pigmented glia (1); retinal dystrophy with leukodystrophy (3); RNASET2-deficient cystic leukoencephalopathy (1); adrenoleukodystrophy (15); CADASIL (2); Canavan disease (2); Alexander disease (4)
